ductus arteriosus closure
Canis lupus familiaris, Gene Ontology annotations

The morphogenesis process in which the ductus arteriosus changes to no longer permit blood flow after birth. The ductus arteriosus is the shunt between the aorta and the pulmonary artery which allows blood to bypass the fetus' lungs.

Identifier: GO:0097070
Parent terms: is a artery morphogenesis
Aspect: biological process
Evidence codes: IEA electronic annotation; ISS sequence or structural similarity

Genes annotated directly (3):
- FOXF1 (forkhead box F1): involved in, IEA
- STRA6 (signaling receptor and transporter of retinol STRA6): involved in, IEA
- TFAP2B (transcription factor AP-2 beta): involved in, IEA; ISS
